S-layer
Homo sapiens, Harmonizome dataset COMPARTMENTS Text-mining Protein Localization Evidence Scores 2025

A crystalline protein layer surrounding some bacteria. (Gene Ontology, GO_0030115)

Link: http://amigo.geneontology.org/amigo/term/GO:0030115
Set type: cellular component
Association: protein-cellular component associations from automated text-mining of biomedical literature
Measurement: association by text-mining

Genes (695):
ERV3-1, ERVFRD-1, ERVW-1, HSPD1, SKAP2, CD209, EPYC, FN1, TGDS, TLR2, IL10, GALP, BCKDHA, DAZAP2, ICAM3, FBF1, TJAP1, IL6, SERPINH1, TLR5, GPKOW, SEC11A, GALE, UBL3, TLR4,
CLEC4E, AGL, MTX3, ADCY10, LNPEP, LRRC25, IL1B, CXCL8, TNF, SIGLEC12, EGFL7, HTRA1, ETDB, RAD51, CHAMP1, HSPE1, USP45, ACADS, PXYLP1, ZNF606-AS1, SEC11C, TBL1X, CTRB1, KLK11, TRIM31,
CTRB2, IFNG, LOC102724560, CD4, MTX2, GH2, PPP3CB, PRDX1, GRPEL1, KCNH1, MTX1, JMJD6, MTR, TPI1, UGDH, DPAGT1, CST8, PGBD2, CES1, CIPC, SGTA, C3, CTBS, ARX, CXCL1,
OGA, PGBD4, VTN, VAPA, SERPINF2, COPS2, NAP1L3, PLG, SAMM50, SNN, CSN1S1, CARD9, ATP12A, ATP4A, TJP1, GTPBP1, CLPB, CHIA, IL4, TXNDC12, GAPDH, MYD88, SCRN3, SIGLEC10, PGLYRP1,
AMY2A, CHIT1, NR3C2, NOD1, PPP3R1, MUC5B, EFS, AMY2B, FFAR2, OCLN, SDR39U1, IL1A, CMBL, SPTBN2, ALG14, YME1L1, NOD2, AMY1B, SUGCT, MUC2, ALG11, AGR3, ITFG1, PAGR1, WDR7,
GNPDA1, FOXP3, CWC15, GBA1, ATAD1, LGALS1, RNGTT, ACE, CD8A, GOLPH3, SUCO, CES2, CD80, R3HCC1L, CLPP, ETFB, CD40, ANPEP, TFF1, INS, DIPK2A, PGBD1, MUC1, CD86, HLA-C,
IL2, CASS4, MED20, KLKB1, HAO1, TRIM11, ANTXR2, CLDN1, SCAI, CALY, CLEC4M, TGFB1, IL22, GMDS, AFG2A, CCL3, CCR6, TLR1, NFKB1, KCNG1, AP2M1, HSPB6, TFPI, CSF2, PXDNL,
FAM120C, PXDN, GUSB, ALG5, PDZK1IP1, CNBP, ALG13, DEFB4A, CXCL10, CPED1, CLDN7, PAPSS1, HECA, GLRX5, NANS, PPP3CA, HPR, CFAP20, LINS1, ASZ1, ANTXR1, MAN2B1, CCL2, CDH17, SAA4,
CRYZ, SHMT2, BCL10, PPM1D, PAPSS2, CLEC7A, PAGE1, LPP, CIAO3, TLR9, CIAO2B, CD70, ALPK1, MYBL1, IFNA1, PI3, SLC4A7, CCKAR, AOC3, EPHB2, ALAD, F11R, OC90, STT3A, ITGAX,
XCL1, AGR2, LTF, FCSK, CCL5, CCL20, TMBIM6, DDX53, REG3G, SLPI, PGK2, PPP4C, DOLK, OST4, ACSS1, ILK, PEPD, LAP3, IL18, GCAT, IBSP, RIPK2, ATPSCKMT, GGPS1, DLAT,
PLEKHG4, BABAM2, SCGB1D2, ALG12, PLBD2, CHD7, TALDO1, SFTPA1, BIK, DEFB4B, SIAE, DPEP3, ENO1, GRID1, IL13, ACSS2, ALDH5A1, CDCA4, FCER1G, STRBP, TMTC4, LY75-CD302, CHMP1B, MX1, POLGARF,
VAPB, GCSH, MB, IFNB1, BIN3, SLC9C1, SFTPA2, CLPS, ITGA2B, PTPN13, ACCS, TARS1, UROC1, MANBA, GLMN, XPNPEP1, GBE1, CARS1, PSMD5, RBSN, NAGA, DNAH8, PLGLB1, CDC6, SCOC,
DPEP2, FFAR3, S100A8, DEFB1, CD37, COPG1, DMBT1, CLPX, EMG1, NPR1, TARS3, CLTA, SCTR, GALT, CAVIN4, IFNA2, IL5, POU3F1, TMTC2, CARS2, TMTC3, PLEKHF1, TMEM31, MTMR11, GTF2B,
MBL2, CASP3, CEMP1, IST1, PDHB, SBSN, TNFSF15, VPS4A, FGB, TARS2, RPS3, LYSMD4, MYC, HSD17B8, HACD3, PROM1, GZMB, PNMA2, PIGR, PKNOX2, OTUB2, SLC26A5, RIOK1, GZMM, GHITM,
LBP, LY96, VASH1, RIMBP2, PYDC1, YIF1A, GSTA3, MPLKIP, AKT1, AMDHD2, CDV3, TLR6, GLIS3, RIGI, P3H3, SCT, GAGE12G, GP5, CTTNBP2, MMP10, ARHGAP9, DYNLT1, MPZ, CDC42, HYCC1,
CYCS, SYTL5, SRD5A3, VWA1, PPA1, ITGAE, RHOJ, ANKRD46, PMEL, CASP1, PSMC5, POTEF, LYSMD2, MT1E, VWA2, B4GALT1, BAG6, FZR1, HCAR2, SPTA1, CD1C, AACS, DPH5, CLDN2, AGBL1,
LDHAL6B, CD1E, CCNA2, BIN2, SCAF1, PDCL, ERLN, SNED1, PKM, MPO, RNF112, EDN3, MYCBP2, DIRAS3, PACC1, MMP8, MNAT1, NOC2L, SLC44A1, TFCP2, NKRF, ZG16, JUN, CD1B, VASP,
STX2, TSPO, LSR, GALK1, FAIM2, GLB1, TEDDM1, HM13, LYZ, ALG6, GYG1, FLII, VCP, ALPP, NMUR1, ARSH, PGLYRP2, NXPE4, XYLB, TP53, CLEC6A, CD207, KCNC3, ANO6, PRTG,
MRPL58, TECRL, NDST1, EPX, AHR, CCDC158, MARK3, VWF, MGAM, NR1H4, BLNK, BRD1, POLG2, TRAF6, STRC, TLR7, COPS3, PRPS2, ACD, SERPINA1, RAB12, IFNA7, MORC1, SRP19, STAT3,
HMGCR, GYPE, PTGDR, SCAF4, ZNF79, CXCL5, PIGP, FDX1, PPIP5K2, MTFMT, CHMP2A, IFNA17, GYG2, MDH2, HTRA4, SLC27A5, UPRT, SPATA46, RPGR, GMPS, TMIGD3, POFUT4, PGK1, NARS2, IFNA4,
DESI2, SIGLEC5, CCR5, ESPN, MMP9, CRIP3, FTH1, INHA, DNA2, XRCC6, GCG, COMP, CA2, NLRP1, SLC26A2, LDHAL6A, ABCB5, HSPA4, DAD1, KRT5, DLC1, PPIP5K1, LOC100288966, LDHC, RPN1,
PMVK, ZNF479, C1S, XPNPEP3, RNF103-CHMP3, CHML, CD200, TXN2, CSF3, ZNF347, VDAC1, PTGS2, CCM2, ITGAM, RPN2, LEMD3, TMBIM4, GFM1, SLC25A21, TBP, EGFR, TLR3, TXNL1, LAIR1, LYSMD3,
ADGRL3, ALG1, ZMAT5, IFNA21, IFNA10, IFNA16, TG, ACTA1, ITIH4, IFNA14, IFNA8, IFT81, EDN2, DEGS1, IFNA6, SENP6, GFUS, RPE, ERBB2, IFNA5, TECR, DMBX1, IL7, CCL19, PHC3,
CPNE1, IFNA13, PIN4, FAM3B, BSG, CCL21, APEX2, SLC33A2, TTR, SP3, BCL2, EXOC5, CD19, DEDD, NT5C1A, CALM3, DPEP1, SELE, IL17F, PRPS1L1, MYOM2, AARS1, DPH1, CD83, PDF,
PRTN3, SUGP1, SLC15A1, RNASEL, SERPINB6, SYK, CHEK2, CA9, LYG2, STOM, SGPL1, GNL1, MRC1, MCEE, TGFBI, FEN1, P4HB, PTPRC, CCDC7, GPLD1, CPB1, PRODH, CXCL2, MCAT, PHGDH,
EGF, SHMT1, PPARG, PHF12, SLC38A5, FAH, MUC4, PTAFR, SERPINI1, RNF103, TKT, STT3B, TSFM, ST8SIA2, KCNF1, LRPAP1, HPX, KLRF2, CDAN1, RBKS, SRC, LEP, STX1A, CALML6, CALML4,
PRKD1, CALML5, DTHD1, RIT2, CALML3, SPINT1, RHBDL3, PRR16, GYPB, MIPEP, RAD50, CRY2, SYMPK, ANK1, CTRL, MTHFR, OPRM1, COPZ1, IDO2, FCGR3B, CLEC3B, LYPLA1, FGG, BPNT1, IGF1,
PLAT, CFP, POMC, SF3B3, DHX9, SAA2, MYH14, C1QBP, NUDT15, RPIA, ORM2, CXCL11, PORCN, WRNIP1, CDIP1, FLNC, SLC9B2, URM1, RAG1, TCAF1
